# MELAS

Organism: Homo sapiens
Source: Orphanet rare diseases and associated genes

A rare neurometabolic genetic disorder which is progressive and multisystemic due to mitochondrial dysfunction and that is characterized by encephalomyopathy, lactic acidosis, and stroke-like episodes.

Associated genes (14):
- MT-TQ (mitochondrially encoded tRNA glutamine): candidate gene tested, (not yet assessed)
- MT-CO2 (mitochondrially encoded cytochrome c oxidase II): disease-causing germline mutation(s), PMID:18245391
- MT-TH (mitochondrially encoded tRNA histidine): candidate gene tested, (not yet assessed) PMID:14967777 PMID:15111688
- MT-CO3 (mitochondrially encoded cytochrome c oxidase III): candidate gene tested, (not yet assessed) PMID:18587274
- MT-CO1 (mitochondrially encoded cytochrome c oxidase I): disease-causing germline mutation(s), PMID:22832341 PMID:19568996
- MT-TL1 (mitochondrially encoded tRNA leucine 1 (UUA/G)): disease-causing germline mutation(s), PMID:20301411
- MT-TW (mitochondrially encoded tRNA tryptophan): disease-causing germline mutation(s), PMID:23696415
- MT-ND5 (mitochondrially encoded NADH dehydrogenase 5): disease-causing germline mutation(s), PMID:18587274 PMID:20301411
- MT-TS2 (mitochondrially encoded tRNA serine 2 (AGU/C)): candidate gene tested, (not yet assessed) PMID:16950817
- MT-ND1 (mitochondrially encoded NADH dehydrogenase 1): disease-causing germline mutation(s), PMID:15657614
- MT-ND6 (mitochondrially encoded NADH dehydrogenase 6): disease-causing germline mutation(s), PMID:11781695
- MT-ND4 (mitochondrially encoded NADH dehydrogenase 4): disease-causing germline mutation(s)
- MT-TS1 (mitochondrially encoded tRNA serine 1 (UCN)): disease-causing germline mutation(s), PMID:17894844
- MT-TF (mitochondrially encoded tRNA phenylalanine): disease-causing germline mutation(s), PMID:9771776

Identifier: ORPHA:550
Parent terms: is a Mitochondrial disease with hypertrophic cardiomyopathy; is a Mitochondrial disease with dilated cardiomyopathy; is a Rare syndromic genetic deafness; is a Mitochondrial oxidative phosphorylation disorder due to a point mutation of mitochondrial DNA; is a Neurometabolic disease; is a Mitochondrial disease with peripheral neuropathy; is a Mitochondrial myopathy; is a Mitochondrial disease with epilepsy; is a Rare syndromic intellectual disability without multiple congenital anomalies/dysmorphic syndrome; is a Rare genetic ophthalmic disorder with cortical involvement; is a Rare ophthalmic disorder with cortical involvement
